GO term: chondroblast differentiation
Species: Sus scrofa
Database: Gene Ontology annotations
Description: The process in which a mesenchymal cell, acquires specialized structural and/or functional features of a chondroblast. Differentiation includes the processes involved in commitment of a cell to a chondroblast fate. A chondroblast is a precursor cell to chondrocytes.
Identifier: GO:0060591
Parent terms: is a cell differentiation; part of cartilage development
Aspect: biological process
Evidence codes: IEA electronic annotation

Genes annotated directly (2):
- FGF4 (fibroblast growth factor 4): involved in, IEA
- GDF5 (growth differentiation factor 5): involved in, IEA
